Relations of Homo sapiens CCND1 in MSigDB transcription factor motif sets, through Pathway Commons

CCND1 has its expression controlled by AHR [PMID 27312872, 35687267]; ATF1; ATF3; CREB1 [PMID 7559524, 9990041, 10201372, 10318916, 10500157, 10915780 and 12 more]; CUX1; FOXF2; FOXJ1; FOXO1 [PMID 21179458]; GFI1; GTF2A1; GTF2A2; HOXA4; HOXA5; IRF1; LEF1 [PMID 7559524, 9671490, 10201372, 10318916, 10500157, 11243864 and 12 more]; MAX; MAZ; MEF2A; MYC [PMID 25933419]; NFE2L1; PAX2; PBX1; PDX1; POU1F1; POU2F1 [PMID 7559524, 10201372, 10318916, 10500157, 11243864, 11410592 and 10 more].
CCND1 has its expression controlled by POU3F2; STAT1; TEF; XBP1; YY1; ZNF384.